Organism: Danio rerio
Source: Alliance of Genome Resources curated wild-type expression
Aspect: zebrafish anatomy

Genes expressed here (275):
- foxo3b: (Larval:Protruding-mouth, RNA in situ) PMID:21915332; (Hatching:Long-pec, RNA in situ) PMID:21915332
- cadm4: (Segmentation:20-25 somites, RNA in situ); (Segmentation:26+ somites, RNA in situ); 6 more
- rchy1: (Segmentation:20-25 somites, RNA in situ); (Pharyngula:Prim-25, RNA in situ); 3 more
- smad9: (Pharyngula:High-pec, RNA in situ); (Hatching:Long-pec, RNA in situ)
- qki2 (QKI, KH domain containing, RNA binding 2): (Pharyngula:Prim-15, RNA in situ); (Pharyngula:Prim-25, RNA in situ)
- tekt1: (Segmentation:14-19 somites, RNA in situ)
- fgfr3 (fibroblast growth factor receptor 3): (Pharyngula:High-pec, RNA in situ); (Pharyngula:Prim-15, RNA in situ); 2 more
- col11a1a: (Segmentation:20-25 somites, RNA in situ); (Pharyngula:Prim-5, RNA in situ); 1 more
- tbxta: (Segmentation:14-19 somites, RNA in situ) PMID:16136187
- ak4: (Segmentation:14-19 somites, RNA in situ)
- sulf2b: (Segmentation:20-25 somites, RNA in situ) PMID:20981828; (Segmentation:14-19 somites, RNA in situ) PMID:20981828; 2 more
- ssr3: (Segmentation:14-19 somites, RNA in situ)
- npr3: (Pharyngula:Prim-5, RNA in situ) PMID:30018004; (Pharyngula:Prim-5, RNA in situ); 8 more
- adcyap1a: (Pharyngula:Prim-5, RNA in situ) PMID:12483690
- casp10: (Hatching:Long-pec, RNA in situ) PMID:29791492; (Pharyngula:Prim-5, RNA in situ) PMID:29791492
- gb:bg305838: (Pharyngula:Prim-5, RNA in situ) PMID:16999953
- col2a1a: (Segmentation:14-19 somites, RNA in situ) PMID:21723274; (Segmentation:14-19 somites, RNA in situ) PMID:15833916; 22 more
- mapk15: (Segmentation:20-25 somites, RNA in situ); (Pharyngula:Prim-25, RNA in situ); 7 more
- sh3bp4a: (Pharyngula:Prim-5, RNA in situ); (Pharyngula:Prim-25, RNA in situ); 7 more
- gpc5b: (Segmentation:20-25 somites, RNA in situ) PMID:24244720; (Pharyngula:Prim-5, RNA in situ) PMID:24244720
- nkx2.2a: (Segmentation:20-25 somites, RNA in situ) PMID:15677724; (Pharyngula:Prim-5, RNA in situ) PMID:21659505; 1 more
- birc5b: (Hatching:Long-pec, RNA in situ) PMID:19323830
- lrrc39: (Segmentation:14-19 somites, RNA in situ); (Pharyngula:Prim-5, RNA in situ); 4 more
- adgrv1: (Segmentation:26+ somites, RNA in situ); (Pharyngula:Prim-5, RNA in situ); 2 more
- rspo3: (Segmentation:10-13 somites, RNA in situ) PMID:24918770; (Segmentation:14-19 somites, RNA in situ) PMID:24918770; 1 more
- shha: (Segmentation:20-25 somites, RNA in situ) PMID:7600991; (Segmentation:20-25 somites, RNA in situ) PMID:17765888; 100 more
- fmnl1b: (Hatching:Long-pec, RNA in situ) PMID:23072729
- ywhaz: (Segmentation:14-19 somites, RNA in situ) PMID:17127101
- dnajb13: (Segmentation:10-13 somites, RNA in situ); (Segmentation:1-4 somites, RNA in situ); 1 more
- sh3gl1b: (Pharyngula:Prim-15, RNA in situ); (Pharyngula:Prim-25, RNA in situ); 3 more
- slc1a3a: (Pharyngula:Prim-15, RNA in situ); (Pharyngula:Prim-25, RNA in situ); 3 more
- ntm: (Pharyngula:Prim-25, RNA in situ); (Pharyngula:Prim-15, RNA in situ); 2 more
- cxcl12b: (Pharyngula:Prim-5, RNA in situ); (Segmentation:20-25 somites, RNA in situ); 3 more
- cetn4: (Segmentation:20-25 somites, RNA in situ) PMID:19011630; (Segmentation:14-19 somites, RNA in situ) PMID:19011630
- igfbp7: (Pharyngula:Prim-5, RNA in situ); (Pharyngula:Prim-25, RNA in situ); 6 more
- wls: (Pharyngula:Prim-25, RNA in situ); (Segmentation:20-25 somites, RNA in situ); 4 more
- pdlim7: (Pharyngula:Prim-15, RNA in situ) PMID:17937393; (Pharyngula:Prim-5, RNA in situ) PMID:17937393
- pam: (Hatching:Long-pec, RNA in situ) PMID:29540787; (Larval:Day 4, RNA in situ) PMID:29540787; 1 more
- atg5: (Larval:Protruding-mouth, RNA in situ) PMID:22082871; (Hatching:Long-pec, RNA in situ) PMID:22082871
- enpp2 (ectonucleotide pyrophosphatase/phosphodiesterase 2): (Larval:Protruding-mouth, RNA in situ) PMID:22821873; (Hatching:Long-pec, RNA in situ) PMID:22821873; 2 more
- pkd1b: (Larval:Protruding-mouth, RNA in situ) PMID:20335443; (Larval:Day 5, RNA in situ) PMID:28271061
- spon2a: (Segmentation:10-13 somites, RNA in situ) PMID:9441663; (Pharyngula:Prim-5, RNA in situ) PMID:18419805; 4 more
- manf: (Segmentation:14-19 somites, RNA in situ)
- pdia3: (Pharyngula:Prim-15, RNA in situ); (Pharyngula:Prim-25, RNA in situ); 4 more
- golgb1 (golgin B1): (Segmentation:14-19 somites, RNA in situ)
- oc90: (Larval:Day 5, RNA in situ) PMID:18000829; (Larval:Protruding-mouth, RNA in situ) PMID:18000829; 2 more
- prkaa1: (Pharyngula:Prim-5, RNA in situ); (Segmentation:26+ somites, RNA in situ); 1 more
- cfap53: (Segmentation:10-13 somites, RNA in situ) PMID:26531781
- casp8: (Pharyngula:Prim-5, RT-PCR) PMID:29791492; (Pharyngula:Prim-5, RNA in situ) PMID:29791492
- ywhae2: (Segmentation:14-19 somites, RNA in situ) PMID:17127101
- alpi.1: (Pharyngula:Prim-25, RNA in situ); (Pharyngula:Prim-15, RNA in situ)
- baiap2l1a: (Pharyngula:High-pec, RNA in situ); (Hatching:Long-pec, RNA in situ)
- traf6: (Segmentation:26+ somites, RNA in situ) PMID:15829296
- col15a1b (collagen, type XV, alpha 1b): (Pharyngula:Prim-5, RNA in situ); (Segmentation:20-25 somites, RNA in situ); 1 more
- si:dkey-222f8.3: (Pharyngula:Prim-25, RNA in situ); (Pharyngula:Prim-15, RNA in situ)
- tpm4a (tropomyosin 4a): (Segmentation:20-25 somites, RNA in situ); (Pharyngula:Prim-5, RNA in situ); 5 more
- rcn3: (Segmentation:26+ somites, RNA in situ); (Segmentation:20-25 somites, RNA in situ); 2 more
- tppp3: (Pharyngula:Prim-25, RNA in situ); (Pharyngula:Prim-5, RNA in situ); 6 more
- dipk2aa: (Hatching:Long-pec, RNA in situ); (Segmentation:20-25 somites, RNA in situ); 5 more
- ackr3b: (Segmentation:26+ somites, RNA in situ); (Pharyngula:Prim-15, RNA in situ); 4 more
- pah: (Pharyngula:Prim-5, RNA in situ); (Segmentation:14-19 somites, RNA in situ); 2 more
- selenow1: (Segmentation:20-25 somites, RNA in situ); (Segmentation:26+ somites, RNA in situ); 5 more
- lman1: (Segmentation:26+ somites, RNA in situ); (Pharyngula:Prim-5, RNA in situ); 1 more
- fmnl3: (Hatching:Long-pec, RNA in situ) PMID:23072729
- tmed9: (Pharyngula:Prim-5, RNA in situ); (Segmentation:26+ somites, RNA in situ); 1 more
- hspa5: (Segmentation:26+ somites, RNA in situ); (Segmentation:20-25 somites, RNA in situ); 4 more
- fn1a: (Pharyngula:Prim-25, RNA in situ); (Pharyngula:High-pec, RNA in situ); 2 more
- parp16: (Segmentation:14-19 somites, RNA in situ)
- pvalb7: (Pharyngula:Prim-25, RNA in situ); (Segmentation:20-25 somites, RNA in situ); 3 more
- im:7148882: (Segmentation:20-25 somites, RNA in situ); (Pharyngula:Prim-5, RNA in situ); 1 more
- sst2: (Segmentation:20-25 somites, RNA in situ) PMID:10495291; (Segmentation:14-19 somites, RNA in situ) PMID:10495291; 1 more
- col2a1b: (Segmentation:14-19 somites, RNA in situ) PMID:21723274
- ttn.1: (Segmentation:1-4 somites, RNA in situ); (Segmentation:5-9 somites, RNA in situ); 1 more
- ephb4a: (Pharyngula:Prim-15, RNA in situ); (Pharyngula:Prim-25, RNA in situ)
- col9a2: (Segmentation:26+ somites, RNA in situ); (Pharyngula:Prim-15, RNA in situ); 9 more
- ptch2: (Segmentation:14-19 somites, RNA in situ); (Segmentation:20-25 somites, RNA in situ); 9 more
- twist1a: (Segmentation:14-19 somites, RNA in situ) PMID:19007914; (Segmentation:10-13 somites, RNA in situ) PMID:19007914
- ywhaba: (Segmentation:14-19 somites, RNA in situ) PMID:17127101
- mpp2b: (Pharyngula:Prim-25, RNA in situ); (Pharyngula:Prim-15, RNA in situ)
- itga3b: (Segmentation:26+ somites, RNA in situ); (Pharyngula:High-pec, RNA in situ); 5 more
- copb2: (Pharyngula:Prim-5, RNA in situ); (Segmentation:20-25 somites, RNA in situ); 1 more
- gpc1b: (Hatching:Long-pec, RNA in situ); (Pharyngula:Prim-5, RNA in situ); 5 more
- odad1: (Segmentation:5-9 somites, RNA in situ); (Segmentation:20-25 somites, RNA in situ); 9 more
- vasna: (Segmentation:5-9 somites, RNA in situ) PMID:16125671; (Pharyngula:Prim-25, RNA in situ) PMID:26492970; 4 more
- egf: (Pharyngula:Prim-5, RNA in situ); (Segmentation:26+ somites, RNA in situ); 1 more
- efhc1: (Segmentation:20-25 somites, RNA in situ) PMID:19011630; (Segmentation:14-19 somites, RNA in situ) PMID:19011630
- slit2: (Segmentation:14-19 somites, RNA in situ) PMID:11161558; (Larval:Day 4, RNA in situ) PMID:25864959; 1 more
- ywhabb: (Segmentation:14-19 somites, RNA in situ) PMID:17127101
- iqgap1: (Hatching:Long-pec, RNA in situ) PMID:26286209
- capn5b: (Pharyngula:Prim-5, RNA in situ) PMID:30029251
- im:7158514: (Pharyngula:Prim-5, RNA in situ); (Segmentation:26+ somites, RNA in situ); 1 more
- plppr1: (Pharyngula:Prim-25, RNA in situ); (Pharyngula:Prim-15, RNA in situ); 6 more
- dnajb11: (Segmentation:14-19 somites, RNA in situ)
- fmnl1a: (Hatching:Long-pec, RNA in situ) PMID:23072729
- pcdh7b: (Pharyngula:Prim-5, RNA in situ); (Segmentation:20-25 somites, RNA in situ); 3 more
- cdkl1: (Segmentation:5-9 somites, RNA in situ) PMID:21747697; (Segmentation:14-19 somites, RNA in situ) PMID:21747697; 3 more
- prnpb: (Hatching:Long-pec, RNA in situ) PMID:15654888
- limk2: (Pharyngula:Prim-5, RNA in situ) PMID:17300993
- dpy19l1l: (Segmentation:14-19 somites, RNA in situ); (Segmentation:1-4 somites, RNA in situ); 2 more
- slit3: (Pharyngula:Prim-15, RNA in situ); (Segmentation:14-19 somites, RNA in situ); 8 more
- trim69: (Pharyngula:Prim-5, RNA in situ) PMID:27031046
- arxa: (Segmentation:14-19 somites, RNA in situ); (Pharyngula:Prim-5, RNA in situ); 14 more
- has3: (Hatching:Long-pec, RNA in situ); (Pharyngula:Prim-15, RNA in situ); 5 more
- arhgap29b: (Pharyngula:High-pec, RNA in situ); (Hatching:Long-pec, RNA in situ)
- lmx1bb: (Pharyngula:Prim-5, RNA in situ) PMID:27553035; (Hatching:Long-pec, RNA in situ) PMID:17685478
- ankrd45: (Pharyngula:Prim-5, RNA in situ) PMID:31208154; (Segmentation:10-13 somites, RNA in situ) PMID:31208154
- aplp2: (Pharyngula:Prim-25, RNA in situ) PMID:22275008
- hapln1a: (Segmentation:10-13 somites, RNA in situ) PMID:19267601; (Segmentation:20-25 somites, RNA in situ) PMID:19267601; 1 more
- im:7152659: (Pharyngula:Prim-5, RNA in situ); (Segmentation:20-25 somites, RNA in situ); 5 more
- myl9a: (Pharyngula:Prim-15, RNA in situ); (Pharyngula:High-pec, RNA in situ); 5 more
- lama5: (Segmentation:26+ somites, RNA in situ); (Segmentation:5-9 somites, RNA in situ); 5 more
- lmx1ba: (Pharyngula:Prim-5, RNA in situ) PMID:27553035; (Pharyngula:Prim-25, RNA in situ) PMID:27553035
- pkd2: (Pharyngula:Prim-5, RNA in situ) PMID:28271061; (Larval:Day 5, RNA in situ) PMID:28271061; 4 more
- zic3: (Pharyngula:Prim-25, RNA in situ); (Pharyngula:Prim-15, RNA in situ); 2 more
- foxj1b (forkhead box J1b): (Pharyngula:Prim-5, RNA in situ) PMID:19284996; (Pharyngula:Prim-15, RNA in situ) PMID:19840756; 1 more
- clu: (Pharyngula:Prim-25, RNA in situ) PMID:25434681; (Pharyngula:Prim-5, RNA in situ) PMID:37283310; 2 more
- mapta: (Segmentation:14-19 somites, RNA in situ) PMID:19584432; (Pharyngula:Prim-5, RNA in situ) PMID:19584432
- fbl: (Segmentation:26+ somites, RNA in situ); (Segmentation:20-25 somites, RNA in situ); 1 more
- abcd1: (Larval:Day 4, RNA in situ) PMID:28911205; (Larval:Protruding-mouth, RNA in situ) PMID:28911205; 1 more
- pdlim5a: (Pharyngula:Prim-5, RNA in situ) PMID:17937393
- sspo: (Pharyngula:Prim-25, RNA in situ) PMID:18046595; (Pharyngula:Prim-5, RNA in situ) PMID:18046595; 1 more
- spon2b: (Pharyngula:Prim-5, RNA in situ) PMID:9441663; (Pharyngula:Prim-15, RNA in situ) PMID:9441663
- fmnl2a: (Hatching:Long-pec, RNA in situ) PMID:23072729
- pdia6: (Pharyngula:Prim-15, RNA in situ); (Segmentation:20-25 somites, RNA in situ); 3 more
- dnaaf4 (dynein axonemal assembly factor 4): (Segmentation:14-19 somites, RNA in situ)
- ift88: (Pharyngula:Prim-5, RNA in situ) PMID:16216239
- dnaaf2: (Segmentation:5-9 somites, RNA in situ) PMID:29741156; (Pharyngula:Prim-15, RNA in situ) PMID:29741156
- urp2: (Pharyngula:Prim-15, RNA in situ) PMID:25476803
- dmd: (Segmentation:10-13 somites, RNA in situ) PMID:18042440; (Segmentation:14-19 somites, RNA in situ)
- calr3a: (Segmentation:14-19 somites, RNA in situ)
- lrp2a: (Segmentation:20-25 somites, immunohistochemistry) PMID:11964399; (Pharyngula:Prim-5, immunohistochemistry) PMID:11964399; 1 more
- sparc: (Pharyngula:Prim-5, RNA in situ); (Pharyngula:Prim-5, RNA in situ) PMID:18430553; 6 more
- dnaaf5: (Segmentation:14-19 somites, RNA in situ) PMID:42029186; (Pharyngula:Prim-5, RNA in situ) PMID:42029186
- cyb5d1: (Segmentation:14-19 somites, RNA in situ); (Segmentation:14-19 somites, RNA in situ) PMID:33875586; 4 more
- fstl1a: (Pharyngula:Prim-5, RNA in situ) PMID:16890217; (Pharyngula:Prim-25, RNA in situ) PMID:16890217
- pdgfba: (Segmentation:20-25 somites, RNA in situ); (Pharyngula:Prim-25, RNA in situ); 3 more
- dnaaf1: (Segmentation:10-13 somites, RNA in situ) PMID:18178183; (Segmentation:10-13 somites, RNA in situ) PMID:18385425
- syvn1: (Segmentation:14-19 somites, RNA in situ)
- crtac1a: (Pharyngula:High-pec, RNA in situ); (Pharyngula:Prim-25, RNA in situ); 2 more
- spata18: (Pharyngula:Prim-5, RNA in situ); (Segmentation:14-19 somites, RNA in situ); 2 more
- b3gnt7: (Segmentation:26+ somites, RNA in situ); (Segmentation:20-25 somites, RNA in situ); 2 more
- trip11: (Segmentation:14-19 somites, RNA in situ)
- fbln2: (Pharyngula:Prim-5, RNA in situ) PMID:22771579
- foxj1a: (Hatching:Long-pec, RNA in situ) PMID:18956329; (Segmentation:14-19 somites, RNA in situ) PMID:18956329; 8 more
- odad3: (Pharyngula:Prim-5, RNA in situ) PMID:24067530; (Segmentation:10-13 somites, RNA in situ) PMID:24067530
- kif11: (Pharyngula:Prim-5, RNA in situ) PMID:24370453
- tnfsf10l: (Segmentation:14-19 somites, RNA in situ) PMID:16888647
- tlr3 (toll-like receptor 3): (Segmentation:26+ somites, RNA in situ) PMID:15829296
- frzb: (Segmentation:14-19 somites, RNA in situ)
- fgf8a: (Segmentation:1-4 somites, RNA in situ); (Segmentation:5-9 somites, RNA in situ); 1 more
- s1pr2: (Larval:Protruding-mouth, RNA in situ) PMID:24176858; (Hatching:Long-pec, RNA in situ) PMID:24176858
- plekhh1: (Hatching:Long-pec, RNA in situ); (Pharyngula:High-pec, RNA in situ)
- nog1: (Segmentation:5-9 somites, RNA in situ) PMID:10491267; (Segmentation:10-13 somites, RNA in situ) PMID:10491267
- fbn3: (Pharyngula:Prim-5, RNA in situ) PMID:20419147; (Segmentation:20-25 somites, RNA in situ) PMID:18816837
- calua: (Pharyngula:Prim-15, RNA in situ); (Segmentation:14-19 somites, RNA in situ); 4 more
- bgnb: (Segmentation:20-25 somites, RNA in situ); (Hatching:Long-pec, RNA in situ); 5 more
- septin9a: (Segmentation:14-19 somites, RNA in situ); (Segmentation:10-13 somites, RNA in situ); 2 more
- aldh1l1: (Pharyngula:Prim-5, RNA in situ) PMID:24747731; (Segmentation:14-19 somites, RNA in situ) PMID:24747731
- mmrn2a: (Pharyngula:Prim-5, RNA in situ) PMID:18095348; (Hatching:Long-pec, RNA in situ) PMID:18095348
- chsy1: (Pharyngula:Prim-5, RNA in situ) PMID:21129728; (Segmentation:1-4 somites, RNA in situ); 6 more
- ptx3a: (Segmentation:20-25 somites, RNA in situ); (Pharyngula:Prim-5, RNA in situ); 2 more
- foxa1: (Segmentation:1-4 somites, RNA in situ); (Pharyngula:Prim-15, RNA in situ) PMID:9683740; 20 more
- elovl1b: (Larval:Day 5, RNA in situ)
- emilin3b: (Pharyngula:Prim-5, RNA in situ) PMID:18095348
- dnaaf6: (Segmentation:5-9 somites, RNA in situ) PMID:29741156; (Pharyngula:Prim-15, RNA in situ) PMID:29741156
- cthrc1a: (Pharyngula:Prim-25, RNA in situ); (Segmentation:20-25 somites, RNA in situ); 5 more
- nkx2-9: (Segmentation:20-25 somites, RNA in situ) PMID:19011630; (Pharyngula:Prim-15, RNA in situ) PMID:25476803
- ldlrap1a: (Pharyngula:Prim-25, RNA in situ); (Pharyngula:Prim-15, RNA in situ)
- im:7149055: (Pharyngula:Prim-15, RNA in situ); (Pharyngula:Prim-25, RNA in situ)
- cdc14aa: (Segmentation:1-4 somites, RNA in situ); (Segmentation:10-13 somites, RNA in situ); 2 more
- col27a1a: (Pharyngula:Prim-5, RNA in situ) PMID:20041163
- sox4b: (Pharyngula:Prim-5, RNA in situ) PMID:16055112
- vtg3: (Segmentation:14-19 somites, RNA in situ)
- fmnl2b: (Hatching:Long-pec, RNA in situ) PMID:23072729
- cdon: (Pharyngula:Prim-5, RNA in situ) PMID:37390228; (Hatching:Long-pec, RNA in situ) PMID:37390228
- anxa11b: (Pharyngula:Prim-5, RNA in situ); (Pharyngula:Prim-15, RNA in situ); 5 more
- plod2: (Segmentation:10-13 somites, RNA in situ) PMID:17056240; (Hatching:Long-pec, RNA in situ) PMID:17056240; 3 more
- metrnla (meteorin like, glial cell differentiation regulator a): (Segmentation:14-19 somites, RNA in situ); (Segmentation:5-9 somites, RNA in situ); 7 more
- cftr: (Segmentation:10-13 somites, RNA in situ) PMID:26432887
- rgcc: (Pharyngula:Prim-25, RNA in situ); (Hatching:Long-pec, RNA in situ); 2 more
- capn5a: (Pharyngula:Prim-5, RNA in situ) PMID:30029251
- gucy1a1: (Segmentation:26+ somites, RNA in situ); (Segmentation:20-25 somites, RNA in situ); 6 more
- col28a2a: (Larval:Day 4, immunohistochemistry) PMID:26235539
- krt18b: (Pharyngula:Prim-15, RNA in situ); (Pharyngula:Prim-25, RNA in situ)
- elf3: (Larval:Day 4, RNA in situ) PMID:36383615
- atp1a1b (ATPase Na+/K+ transporting subunit alpha 1b): (Pharyngula:Prim-25, RNA in situ); (Segmentation:26+ somites, RNA in situ); 3 more
- ihhb: (Hatching:Long-pec, RNA in situ) PMID:23345245
- odad4: (Segmentation:5-9 somites, RNA in situ); (Segmentation:10-13 somites, RNA in situ); 1 more
- cc2d2a: (Pharyngula:Prim-5, immunohistochemistry) PMID:21816947
- nkx1-2a: (Pharyngula:Prim-5, RNA in situ); (Segmentation:20-25 somites, RNA in situ); 2 more
- thumpd3: (Segmentation:5-9 somites, RNA in situ); (Segmentation:10-13 somites, RNA in situ); 1 more
- ywhabl: (Segmentation:14-19 somites, RNA in situ) PMID:17127101
- emilin3a: (Pharyngula:Prim-5, RNA in situ) PMID:18095348
- brd2a: (Segmentation:14-19 somites, RNA in situ) PMID:18402692
- tnfrsf21: (Segmentation:14-19 somites, RNA in situ) PMID:16888647; (Pharyngula:Prim-15, RNA in situ) PMID:16888647
- thbs1b: (Pharyngula:Prim-5, RNA in situ); (Segmentation:20-25 somites, RNA in situ); 7 more
- rhbg: (Hatching:Long-pec, RNA in situ); (Pharyngula:Prim-15, RNA in situ); 2 more
- shhb: (Segmentation:1-4 somites, RNA in situ); (Larval:Day 5, RNA in situ); 22 more
- fscn1a: (Pharyngula:Prim-25, RNA in situ); (Hatching:Long-pec, RNA in situ); 2 more
- slc6a19b: (Pharyngula:Prim-15, RNA in situ); (Segmentation:20-25 somites, RNA in situ); 5 more
- n4bp2: (Segmentation:14-19 somites, RNA in situ); (Segmentation:1-4 somites, RNA in situ); 2 more
- lft2: (Segmentation:10-13 somites, RNA in situ); (Segmentation:1-4 somites, RNA in situ); 1 more
- limk1a: (Pharyngula:Prim-5, RNA in situ) PMID:17300993
- ppm1g: (Segmentation:5-9 somites, RNA in situ) PMID:23723158; (Segmentation:14-19 somites, RNA in situ) PMID:23723158
- mkxb: (Pharyngula:Prim-5, RNA in situ)
- ntn1b: (Pharyngula:Prim-5, RNA in situ) PMID:22003409; (Segmentation:14-19 somites, RNA in situ) PMID:12702646; 7 more
- scube3: (Segmentation:14-19 somites, RNA in situ) PMID:22609552; (Pharyngula:Prim-5, RNA in situ) PMID:22609552; 1 more
- plod3: (Pharyngula:Prim-25, RNA in situ); (Segmentation:26+ somites, RNA in situ); 3 more
- ribc2: (Segmentation:14-19 somites, RNA in situ); (Segmentation:26+ somites, RNA in situ); 7 more
- cd59a: (Pharyngula:Prim-5, RNA in situ) PMID:16999953
- igf2b: (Segmentation:10-13 somites, RNA in situ) PMID:24929032; (Segmentation:14-19 somites, RNA in situ) PMID:24929032; 3 more
- crip2: (Segmentation:26+ somites, RNA in situ); (Pharyngula:Prim-5, RNA in situ); 1 more
- lamc3: (Pharyngula:Prim-5, immunohistochemistry) PMID:29417095; (Hatching:Long-pec, immunohistochemistry) PMID:29417095
- lratd1: (Pharyngula:Prim-15, RNA in situ); (Pharyngula:Prim-5, RNA in situ); 3 more
- alcama: (Larval:Protruding-mouth, immunohistochemistry) PMID:16672347
- ccdc80: (Segmentation:14-19 somites, RNA in situ)
- cyp1d1: (Hatching:Long-pec, RNA in situ); (Pharyngula:Prim-25, RNA in situ); 5 more
- si:dkey-40c11.2: (Pharyngula:Prim-25, RNA in situ); (Segmentation:20-25 somites, RNA in situ); 3 more
- foxa2 (forkhead box A2): (Pharyngula:Prim-15, RNA in situ) PMID:9683740; (Pharyngula:Prim-15, RNA in situ) PMID:21455927; 21 more
- abca1b: (Segmentation:14-19 somites, RNA in situ)
- sulf1: (Segmentation:14-19 somites, RNA in situ) PMID:23959107
- tgfb3: (Pharyngula:Prim-5, RNA in situ) PMID:27499523
- pacrg: (Segmentation:5-9 somites, RNA in situ) PMID:23351225; (Segmentation:20-25 somites, RNA in situ); 4 more
- arl13b: (Pharyngula:Prim-5, immunohistochemistry) PMID:21816947
- lrrc23: (Segmentation:26+ somites, RNA in situ); (Segmentation:5-9 somites, RNA in situ); 5 more
- zic2a: (Pharyngula:High-pec, RNA in situ); (Hatching:Long-pec, RNA in situ)
- ptn: (Pharyngula:Prim-15, RNA in situ); (Pharyngula:Prim-25, RNA in situ)
- sb:cb846: (Pharyngula:Prim-15, RNA in situ); (Pharyngula:Prim-25, RNA in situ)
- mb: (Larval:Day 4, RNA in situ) PMID:19378255
- spon1a: (Segmentation:20-25 somites, RNA in situ) PMID:9441663; (Pharyngula:Prim-5, RNA in situ) PMID:8812120; 2 more
- dnaaf11: (Pharyngula:Prim-5, RNA in situ) PMID:19395640; (Segmentation:20-25 somites, RNA in situ) PMID:19395640; 1 more
- fxyd3: (Segmentation:14-19 somites, RNA in situ)
- spon1b: (Pharyngula:Prim-5, RNA in situ) PMID:21172337; (Pharyngula:Prim-5, RNA in situ) PMID:9441663; 19 more
- rassf8b: (Segmentation:5-9 somites, RNA in situ); (Segmentation:10-13 somites, RNA in situ); 3 more
- dag1: (Pharyngula:Prim-5, immunohistochemistry) PMID:21317159
- anxa11a: (Pharyngula:Prim-25, RNA in situ); (Pharyngula:Prim-15, RNA in situ)
- ift52: (Segmentation:10-13 somites, RNA in situ); (Segmentation:1-4 somites, RNA in situ); 1 more
- cfap298: (Segmentation:10-13 somites, RNA in situ); (Segmentation:1-4 somites, RNA in situ); 3 more
- foxa: (Pharyngula:Prim-25, RNA in situ) PMID:15677724; (Pharyngula:Prim-25, RNA in situ) PMID:9683740; 9 more
- nkx2.2b: (Segmentation:5-9 somites, RNA in situ) PMID:15582776; (Hatching:Long-pec, RNA in situ); 10 more
- ckba: (Pharyngula:Prim-5, RNA in situ); (Segmentation:26+ somites, RNA in situ); 1 more
- olfm2a (olfactomedin 2a): (Segmentation:20-25 somites, RNA in situ); (Pharyngula:Prim-5, RNA in situ); 1 more
- calr3b: (Segmentation:20-25 somites, RNA in situ); (Segmentation:14-19 somites, RNA in situ); 2 more
- mical3b: (Larval:Protruding-mouth, RNA in situ) PMID:21035094
- serinc5: (Segmentation:20-25 somites, RNA in situ); (Pharyngula:Prim-15, RNA in situ); 6 more
- pih1d1: (Segmentation:5-9 somites, RNA in situ) PMID:29741156
- dnah9: (Segmentation:10-13 somites, RNA in situ); (Segmentation:10-13 somites, RNA in situ) PMID:15716348; 9 more
- cavin2b (caveolae associated protein 2b): (Segmentation:26+ somites, RNA in situ); (Pharyngula:Prim-25, RNA in situ); 5 more
- bmp1a: (Larval:Day 4, RNA in situ) PMID:22482805
- cav1: (Pharyngula:Prim-25, RNA in situ); (Pharyngula:Prim-15, RNA in situ)
- col8a1a: (Pharyngula:Prim-15, RNA in situ) PMID:19035365; (Segmentation:20-25 somites, RNA in situ) PMID:19035365; 4 more
- kmt2a: (Pharyngula:Prim-25, RNA in situ) PMID:21784840; (Hatching:Long-pec, RNA in situ) PMID:21784840
- sema3d: (Segmentation:10-13 somites, RNA in situ) PMID:9915572; (Segmentation:14-19 somites, RNA in situ) PMID:9915572; 1 more
- ak7b: (Segmentation:10-13 somites, RNA in situ); (Segmentation:1-4 somites, RNA in situ); 2 more
- gli1: (Pharyngula:Prim-5, RNA in situ) PMID:38378191
- optc: (Pharyngula:Prim-25, RNA in situ); (Segmentation:26+ somites, RNA in situ); 11 more
- wnt11: (Pharyngula:Prim-25, RNA in situ); (Pharyngula:Prim-15, RNA in situ); 5 more
- nherf1a: (Segmentation:14-19 somites, RNA in situ); (Pharyngula:Prim-5, RNA in situ); 2 more
- pih1d2: (Pharyngula:Prim-15, RNA in situ) PMID:29741156; (Segmentation:5-9 somites, RNA in situ) PMID:29741156
- chl1a: (Hatching:Long-pec, RNA in situ) PMID:32902807; (Segmentation:14-19 somites, RNA in situ) PMID:32902807
- daw1: (Segmentation:14-19 somites, RNA in situ); (Pharyngula:Prim-5, RNA in situ); 2 more
- ywhae1: (Segmentation:14-19 somites, RNA in situ) PMID:17127101
- matn4: (Hatching:Long-pec, RNA in situ); (Pharyngula:Prim-25, RNA in situ); 2 more
- ccn2a: (Segmentation:5-9 somites, RNA in situ); (Segmentation:5-9 somites, RNA in situ) PMID:20503371; 13 more
- wnt4 (wingless-type MMTV integration site family, member 4): (Pharyngula:Prim-5, RNA in situ); (Pharyngula:Prim-5, RNA in situ) PMID:8541205; 6 more
- zmynd10: (Segmentation:14-19 somites, RNA in situ)
- hes1: (Segmentation:20-25 somites, RNA in situ) PMID:40228713
- cd81b: (Pharyngula:Prim-5, RNA in situ); (Segmentation:26+ somites, RNA in situ); 5 more
- wnt4b: (Pharyngula:Prim-25, RNA in situ) PMID:10704875; (Larval:Protruding-mouth, RNA in situ) PMID:10704875
- nme5: (Segmentation:10-13 somites, RNA in situ); (Segmentation:5-9 somites, RNA in situ); 4 more
- cfap46: (Pharyngula:Prim-5, RNA in situ) PMID:29843777
- scinlb: (Pharyngula:Prim-5, RNA in situ) PMID:19681161
- rbp5: (Hatching:Long-pec, RNA in situ); (Pharyngula:High-pec, RNA in situ)
- rfx2 (regulatory factor X, 2 (influences HLA class II expression)): (Segmentation:10-13 somites, RNA in situ); (Segmentation:1-4 somites, RNA in situ); 4 more
- foxd3: (Segmentation:14-19 somites, RNA in situ) PMID:9683740; (Segmentation:5-9 somites, RNA in situ) PMID:16386728; 4 more

Further genes annotated to more specific terms (45):
- ly97.3 (lymphocyte antigen 97, tandem duplicate 3)
- en2b (engrailed homeobox 2b)
- col12a1a (collagen, type XII, alpha 1a)
- nkx6-1 (NK6 homeobox 1)
- adamts14 (ADAM metallopeptidase with thrombospondin type 1 motif, 14)
- eaf1 (ELL associated factor 1)
- rap1b (RAP1B, member of RAS oncogene family)
- gabra2a (gamma-aminobutyric acid type A receptor subunit alpha2a)
- ncam1a (neural cell adhesion molecule 1a)
- sb:cb101 (sb:cb101)
- gja1b (gap junction protein alpha 1b)
- wu:fb81g07
- ca16b (carbonic anhydrase XVI b)
- foxb1a (forkhead box B1a)
- nos2b (nitric oxide synthase 2b, inducible)
- neurod4 (neuronal differentiation 4)
- gad1b (glutamate decarboxylase 1b)
- dnaaf3 (dynein axonemal assembly factor 3)
- sb:cb176 (sb:cb176)
- pdgfrb (platelet-derived growth factor receptor, beta polypeptide)
- sb:cb166 (sb:cb166)
- nr4a2b (nuclear receptor subfamily 4, group A, member 2b)
- pitx2 (paired-like homeodomain 2)
- eaf2 (ELL associated factor 2)
- gata3 (GATA binding protein 3)
- myl2a (myosin, light chain 2a, regulatory, cardiac, slow)
- scube1 (signal peptide, CUB domain, EGF-like 1)
- sulf2a (sulfatase 2a)
- atp1b2a (ATPase Na+/K+ transporting subunit beta 2a)
- ntn1a (netrin 1a)
- cadm2a (cell adhesion molecule 2a)
- lamb1a (laminin subunit beta 1a)
- pkd2l1 (polycystic kidney disease 2-like 1)
- dao.2 (D-amino acid oxidase, tandem duplicate 2)
- sb:cb35 (sb:cb35)
- gfap (glial fibrillary acidic protein)
- pcdh19 (protocadherin 19)
- cfap52 (cilia and flagella associated protein 52)
- en2a (engrailed homeobox 2a)
- sim1a (SIM bHLH transcription factor 1a)
- fabp7a (fatty acid binding protein 7, brain, a)
- tuba1b (tubulin, alpha 1b)
- urp1 (urotensin-related peptide 1)
- gata2a (GATA binding protein 2a)
- tal2 (T-cell acute lymphocytic leukemia 2)

Structure: floor plate
Multi-tissue structure that is the ventral-most aspect of the developing neural tube.  The floor plate is a specialized glial structure with secretory function that spans the rostral-caudal axis from the midbrain to the tail regions.  The floor plate is one of first structures that differentiate in the developing nervous system.
Identifier: ZFA:0000022
Synonyms: floorplate; fp
Parent terms: is a anatomical entity; is a multi-tissue structure; part of central nervous system
Child terms with annotated genes: floor plate diencephalic region (11); floor plate neural rod (6); floor plate spinal cord region (35); floor plate telencephalic region (4); lateral floor plate (20); medial floor plate (16); floor plate rhombomere region (15); floor plate neural tube (24); floor plate midbrain region (1); flexural organ (2)
